# glycogen storage disease

Organism: Rattus norvegicus
Source: Rat Genome Database disease ontology annotations
Evidence codes: IAGP association of genotype and phenotype; ISO sequence orthology

A glycogen metabolism disorder that has material basis in enzymes deficiencies necessary in the processing of glycogen synthesis or breakdown within muscles, liver, and other cell types.

Genes annotated directly (17):
- Pygl (glycogen phosphorylase L): ISO from ClinVar PMID:21646031; ISO PMID:9536091
- Prkag2 (protein kinase AMP-activated non-catalytic subunit gamma 2): ISO PMID:15877279
- Gaa (alpha glucosidase): ISO from ClinVar PMID:11071489
- Gbe1 (1,4-alpha-glucan branching enzyme 1): ISO from ClinVar PMID:15452297
- Slc2a2 (solute carrier family 2 member 2): ISO PMID:9354798
- Phkb (phosphorylase kinase regulatory subunit beta): ISO from ClinVar PMID:25741868
- Gyg1 (glycogenin 1): ISO from CTD PMID:20357282
- Aldob (aldolase, fructose-bisphosphate B): ISO from ClinVar PMID:11757579
- Phka2 (phosphorylase kinase regulatory subunit alpha 2): ISO from ClinVar; ISO from CTD PMID:7711737; ISO PMID:7711737
- Slc37a4 (solute carrier family 37 member 4): ISO from ClinVar PMID:10482962
- Fbp1 (fructose-bisphosphatase 1): ISO from ClinVar
- Gys2 (glycogen synthase 2): ISO from ClinVar PMID:24033266; ISO PMID:9691087
- Phka1 (phosphorylase kinase regulatory subunit alpha 1): ISO from ClinVar; ISO PMID:12825073
- Pfkm (phosphofructokinase, muscle): ISO from ClinVar PMID:25741868
- G6pc1 (glucose-6-phosphatase catalytic subunit 1): ISO from ClinVar PMID:10094563
- Agl (amylo-alpha-1,6-glucosidase and 4-alpha-glucanotransferase): ISO from ClinVar PMID:10472540
- Phkg2 (phosphorylase kinase catalytic subunit gamma 2): IAGP PMID:8896567; ISO PMID:8896567

Further genes annotated to more specific terms (22):
Ace, Afg3l2, Aldoa, Ass1, Catsper1, Dock6, Elac2, Eno3, Gys1, Hif1a, Igf1, Lamp2, Lamp2<em1>, Ldha, Mmab, Pgam2, Pgm1, Pik3ca, Pura, Pygm, Rbck1, Tnnt2

Identifier: DOID:2747
Synonyms: glycogenoses; glycogenosis; glycogen storage diseases
Parent terms: is a glycogen metabolism disorder
Child terms with annotated genes: Danon disease (2); glycogen storage disease XV (1); glycogen storage disease IX (4); liver glycogen storage disease (2); muscle glycogen storage disease (1); glycogen storage disease X (1); glycogen storage disease XI (1); glycogen storage disease XII (1); glycogen storage disease XIII (1); congenital disorder of glycosylation It (1); glycogen storage disease I (4); lethal congenital glycogen storage disease of heart (1); glycogen storage disease VII (2); glycogen storage disease V (4); glycogen storage disease III (5); glycogen storage disease IV (4); glycogen storage disease II (3); glycogen storage disease VI (1); Polyglucosan Body Myopathy 2 (1); Polyglucosan Body Disease, Adult Form (1); Polyglucosan Body Myopathy 1 with or without Immunodeficiency (1)
